Gene set: PMC10349640-fimmu-14-1181121.pdf-5-IRAK3 IRAK3
Species: Homo sapiens
Database: Enrichr library Rummagene kinases
Study: PMC10349640
Set type: gene sets mined from supplementary tables of open-access papers
Resource: https://rummagene.com/

Genes (13):
- USP41P (ubiquitin specific peptidase 41, pseudogene)
- MYD88 (MYD88 innate immune signal transduction adaptor)
- TRAF4 (TNF receptor associated factor 4)
- TNFRSF12A (TNF receptor superfamily member 12A)
- IRF7 (interferon regulatory factor 7)
- USP18 (ubiquitin specific peptidase 18)
- LTBR (lymphotoxin beta receptor)
- PARP14 (poly(ADP-ribose) polymerase family member 14)
- MUC5AC (mucin 5AC, oligomeric mucus/gel-forming)
- IFITM3 (interferon induced transmembrane protein 3)
- IFITM2 (interferon induced transmembrane protein 2)
- LCN2 (lipocalin 2)
- STAT2 (signal transducer and activator of transcription 2)
